# Kinome_1962

Organism: Homo sapiens
Source: DSigDB
Evidence: kinase inhibitor profiling, Roche panel

Targets (1):
- MAPK14 (mitogen-activated protein kinase 14): Ki 3.16228 nM
